GO term: mitochondrial transmembrane transport
Species: Bos taurus
Database: Gene Ontology annotations
Description: The process in which a solute is transported from one side of a membrane to the other into, out of or within a mitochondrion.
Identifier: GO:1990542
Parent terms: is a mitochondrial transport; is a transmembrane transport
Child terms with annotated genes: carnitine shuttle (1); import into the mitochondrion (29); export from the mitochondrion (1); mitochondrial L-ornithine transmembrane transport (1)
Aspect: biological process
Evidence codes: IBA biological aspect of ancestor; IEA electronic annotation; ISS sequence or structural similarity

Genes annotated directly (7):
- SFXN2 (sideroflexin 2): involved in, IEA; ISS
- SFXN3 (sideroflexin 3): involved in, ISS
- SLC25A39 (solute carrier family 25 member 39): involved in, IEA
- SLC25A40 (solute carrier family 25, member 40): involved in, IEA
- UCP1 (uncoupling protein 1): involved in, IEA; ISS; IBA
- UCP2 (uncoupling protein 2): involved in, ISS; IBA; IEA
- VDAC2 (voltage dependent anion channel 2): involved in, IBA; IEA

Genes annotated directly: involved in, IBA (5):
A0A3Q1MAH7 SFXN4 UCP3 VDAC1 VDAC3

Further genes annotated to more specific terms (30):
A0A3Q1N2B6, A0ABI0NSY0, ABCB10, CPT2, DNAJC19, G1K1D0, GRPEL1, GRPEL2, HSPA4, LOC615521, MPC1, MPC1L, MPC2, PAM16, ROMO1, SFXN1, SLC25A29, SLC25A38, TIMM17A, TIMM17B, TIMM21, TIMM23, TIMM44, TIMM50, TOMM20,
TOMM20L, TOMM22, TOMM40, TOMM40L, TOMM7
